MSC (musculin)
Homo sapiens, ChEA3 tissue library, hematopoietic

Content: genes co-expressed with the factor in samples of this tissue

Co-expressed genes (300):
IDO1, CD274, TRAF1, CCR7, CCL19, LAMP3, CFB, CRLF2, IL4I1, MMP7, SERPINB7, RAMP1, COXFA4L3, LAD1, EBI3, UBD, TMSB4XP4, SLC7A11, INSM1, CBR3, CCL22, TXN, FABP5P7, CD83, MMP12,
CCL2, AF165138.7, SQSTM1, HLA-H, HLA-W, SYNGR2, TAP1, HLA-DRB7, CD80, CYP1B1, HLA-DRB6, CXCL5, CCL24, XXBAC-BPG246D15.9, ANXA2, CXCL16, TMSB4X, LSP1, CXCL13, STAT1, HAPLN3, IFI30, CD86, BIRC3, VMO1,
GBP1, GPR183, CCL7, ETV3L, SLC3A2, TRADD, CDKN1A, ANXA6, HTATIP2, PLA2G7, SLC26A9, CTSH, HLA-DQA2, HLA-DOB, FABP5, LORICRIN, ACP5, ADORA2A, GCGR, CYP27A1, GJB2, ADAMDEC1, CXCL1, KRT19P2, RASSF4,
ABHD12, TNFRSF18, ADAM19, ANXA5, CAVIN3, ATP5F1EP2, TIMP1, HLA-DQB1, LGALS3, S100A11, CYRIA, PTPN1, CSF2RA, NINJ1, SAMSN1, SPHK1, SLAMF7, ZBED2, ACTBP11, GFPT2, IL1B, BID, HLA-G, FTH1P12, HLA-DRB3,
LAP3, RP11-432M8.11, PEA15, RP1-241P17.4, HLA-DRB1, THBS1, MYL6, ALDH2, GPR68, AL513122.2, TMSB10, FTH1, GSN, CCL8, INHBA, WARS1, CREG1, IL6, FBXW5, IL23A, CYTIP, OAZ1, ME1, CD1E, MMP19,
CLCF1, SDC2, FPR3, ARPC1B, GNG5P1, RFTN1, CD63, DHX58, AK8, RAB9A, EDIL3, DUSP4, UQCRFS1P1, HCK, CLPTM1, SQOR, KYNU, CSTB, FOXD4L3, MT1F, TMEM47, HLA-C, LOX, NAPSB, GPX4,
POR, TXNRD1, CLIC4, PTX3, PVR, HLA-DRB8, DASS-397D15.4, PSME2, TRAFD1, CD40, ZBTB32, HLA-A, SLAMF8, SH3KBP1, PRAMEF36P, CXCL3, ISLR, KRT34, RASL10B, SPOCK1, NUB1, OSTF1, CD24P4, RNH1, RP11-344N17.2,
S100A10, NGF, POTEE, B2M, SLC41A2, PPP1R3C, P2RY10, EVA1A, MVP, TBCB, SLC39A1, RP11-46P12.1, RP1-130H16.18, ATP6AP1, CLEC4F, CTSB, MGLL, GNG12, IGFBP3, CTD-2014B16.2, CEMIP, LILRA3, RP11-274E7.2, RP4-735N21.1, RP11-665C16.9,
WDR1, CD58, IRF7, DAPP1, KRT33B, FAP, SERPINB2, TAGLN, VEGFC, ADM, PGD, HSPB2, ARPC5, AHRR, TNFRSF4, CALD1, SRC, AC004231.7, SEMA7A, COPZ2, OLFML3, PGAM1, SLAMF1, SPARC, CCN1,
NQO1, HOXC10, FSTL1, IL1R1, RP11-432M8.17, THY1, ATP1B3, PLAU, DLL4, TRPA1, SMTNL2, SPSB1, IFNWP19, BOK, CYP27B1, PALLD, EHF, EHD4, RAB31, SERPINE1, FCGR2B, COL12A1, SPPL2A, TYROBP, ITM2B,
SULF1, TNFRSF12A, ACTA2, ATP6V0B, KDELR2, MYL12B, LIF, ACTG1P12, SLC16A3, MEDAG, DEGS1, TAX1BP3, TMED9, EFEMP1, ASMTL, MYDGF, THBS2, KCNMA1, HSPB7, RP11-815N9.2, CXCL8, CH17-12M21.1, HLA-DRB4, CXCL2, PKM,
ACTR3, TMSB4XP1, TMEM120A, SNX7, EFEMP2, HMG20B, GKN3P, CD151, EHD1, PDIA3, ADAM12, SDC4, RFLNA, LGALS1, PDGFRB, LDHA, JOSD2, CHLSN, RASD2, HLA-DPA1, MFGE8, GAS6, NCCRP1, HCG4P3, EPSTI1
